regulation of cellular localization
Xenopus tropicalis, Gene Ontology annotations

Any process that modulates the frequency, rate or extent of a process in which a cell, a substance, or a cellular entity is transported to, or maintained in a specific location within or in the membrane of a cell.

Identifier: GO:0060341
Synonyms: regulation of cellular localisation
Parent terms: is a regulation of localization; is a regulation of cellular process
Regulates: regulates cellular localization
Child terms with annotated genes: regulation of intracellular transport (20); regulation of insulin secretion involved in cellular response to glucose stimulus (2); regulation of protein targeting to membrane (6); regulation of protein localization to membrane (26); regulation of ribonucleoprotein complex localization (2)
Aspect: biological process
Evidence codes: IBA biological aspect of ancestor

Genes annotated directly (3):
- pard6b (par-6 family cell polarity regulator beta): involved in, IBA
- KIAA1614 (KIAA1614): involved in, IBA
- pard6g (par-6 family cell polarity regulator gamma): involved in, IBA

Further genes annotated to more specific terms (53):
- gpc4 (glypican 4)
- wdr81 (WD repeat domain 81)
- tmem97 (transmembrane protein 97)
- vti1b (vesicle transport through interaction with t-SNAREs 1B)
- arhgap1 (Rho GTPase activating protein 1)
- gpc5 (glypican 5)
- mapkapk5 (mitogen-activated protein kinase-activated protein kinase 5)
- pln (phospholamban)
- pkp1 (plakophilin 1)
- inpp5f (inositol polyphosphate-5-phosphatase F)
- itgb1bp1 (integrin subunit beta 1 binding protein 1)
- camk2a (calcium/calmodulin dependent protein kinase (CaM kinase) II alpha)
- msn (moesin)
- vamp4 (vesicle associated membrane protein 4)
- camk2d (calcium/calmodulin dependent protein kinase (CaM kinase) II delta)
- camk2g (calcium/calmodulin dependent protein kinase (CaM kinase) II gamma)
- LOC100485132
- nf2 (NF2, moesin-ezrin-radixin like (MERLIN) tumor suppressor)
- borcs5 (BLOC-1 related complex subunit 5)
- gpc6 (glypican 6)
- map2k1 (mitogen-activated protein kinase kinase 1)
- lypla1 (lysophospholipase 1)
- crnkl1 (crooked neck pre-mRNA splicing factor 1)
- stac2 (SH3 and cysteine rich domain 2)
- LOC100489234 (TRPM8 channel-associated factor homolog)
- stac (SH3 and cysteine rich domain)
- LOC100498358 (TRPM8 channel-associated factor homolog)
- nsun2 (NOP2/Sun RNA methyltransferase 2)
- gpc2 (glypican 2)
- ezr (ezrin)
- c2cd5 (C2 calcium-dependent domain containing 5)
- c2cd2l (C2CD2-like)
- rdx (radixin)
- zpr1 (ZPR1 zinc finger)
- alkbh5 (alkB homolog 5, RNA demethylase)
- mff (mitochondrial fission factor)
- mapkapk2 (MAPK activated protein kinase 2)
- ncbp2 (nuclear cap binding protein subunit 2)
- gpc3 (glypican 3)
- dnajc13 (DnaJ heat shock protein family (Hsp40) member C13)
- gcg (glucagon)
- sh3tc2 (SH3 domain and tetratricopeptide repeats 2)
- LOC100485014 (merlin)
- gpc1 (glypican 1)
- pgm1 (phosphoglucomutase 1)
- camk2b (calcium/calmodulin dependent protein kinase (CaM kinase) II beta)
- lyplal1 (lysophospholipase-like 1)
- gripap1 (GRIP1 associated protein 1)
- neto1 (neuropilin and tolloid like 1)
- cnst (consortin, connexin sorting protein)
- neto2 (neuropilin and tolloid like 2)
- arhgap8 (Rho GTPase activating protein 8)
- stac3 (SH3 and cysteine rich domain 3)
